# abnormal ovary secretion

Organism: Mus musculus
Source: Mouse Genome Informatics, Mammalian Phenotype annotations of single-gene genotypes

anomaly in the production and/or release of hormones from ovarian tissue

Genes whose perturbation gives this phenotype (2):
- Ptgfr (prostaglandin F receptor): Ptgfr<tm1Sna>/Ptgfr<tm1Sna> PMID:9235889
- Rspo1 (R-spondin 1): Rspo1<tm1.1Ktom>/Rspo1<tm1.1Ktom> PMID:18250097

Further genes annotated to more specific terms (5):
Chst8 Fshr Gsx1 Lhcgr Npc1

Identifier: MP:0002783
Synonyms: abnormal ovarian secretion
Parent terms: is a abnormal sex gland secretion; is a abnormal ovary physiology
Child terms with annotated genes: decreased ovary secretion (4); increased ovary secretion (1)
